Pathway: CCR9
Organism: Rattus norvegicus
Source: Institute of Bioinformatics, Enrichment Map gene sets
Note: members projected from human orthologs

Genes (17):
- Akt1 (AKT serine/threonine kinase 1)
- Ccl25 (C-C motif chemokine ligand 25)
- Ccr9 (C-C motif chemokine receptor 9)
- Cd226 (CD226 molecule)
- Cdh1 (cadherin 1)
- Ezr (ezrin)
- Foxo1 (forkhead box O1)
- Gsk3b (glycogen synthase kinase 3 beta)
- Itga4 (integrin subunit alpha 4)
- Itgb7 (integrin subunit beta 7)
- Madcam1 (mucosal vascular addressin cell adhesion molecule 1)
- Mapk1 (mitogen activated protein kinase 1)
- Mapk14 (mitogen activated protein kinase 14)
- Mapk3 (mitogen activated protein kinase 3)
- Mapk8 (mitogen-activated protein kinase 8)
- Msn (moesin)
- Rdx (radixin)
